Relations of Homo sapiens DLX5 in MSigDB transcription factor motif sets, through Pathway Commons

DLX5 has its expression controlled by CUX1; ETS2; FOXM1; HAND1; HLF; HNF4A; LEF1; MEF2A; MSX1; MYOG; NHLH1; PITX2; RUNX1; STAT5A; STAT6; TEF; TP53; ZBTB14; ZBTB18; ZNF384.